Compound: 1-Methylhistamine
Species: Homo sapiens
Database: DSigDB
Evidence: PubChem bioassay activity

Targets (1):
- EHMT2 (euchromatic histone lysine methyltransferase 2): Potency 7.9433 uM
